# neurodevelopmental disorder with ataxia and brain abnormalities

Organism: Danio rerio
Source: Alliance of Genome Resources disease annotations
Evidence codes: IEA electronic annotation

A mitochondrial metabolism disease characterized by developmental delay, microcephaly, facial dysmorphism, epilepsy, spasticity, cerebellar ataxia and nystagmus, sensorineural hearing loss, optic atrophy, and bulbar dysfunction with neonatal/infantile onset that has material basis in homozygous mutation in the PTPMT1 gene on chromosome 11p11.

Associated genes (1):
- ptpmt1 (protein tyrosine phosphatase mitochondrial 1): implicated via orthology, IEA based on PTPMT1 (Hsa)

Identifier: DOID:0070808
Synonyms: NEDAXBA
Parent terms: is a autosomal recessive disease; is a microcephaly; is a epilepsy; is a mitochondrial metabolism disease; is a Facies; is a Neurodevelopmental Disorders; is a Ataxia
